Organism: Mus musculus
Source: miEAA, GO Annotations indirect mature

microRNAs (4):
mmu-miR-101c, mmu-miR-133a-3p, mmu-miR-186-5p, mmu-miR-9-5p

microRNA set: NELF complex (GO:0032021)
